Organism: Homo sapiens
Source: Harmonizome dataset DisGeNET Gene-Disease Associations
Set type: disease
Association: gene-disease associations curated from genetic association studies
Measurement: genetic association by data aggregation from genome-wide association and other genetic association studies

Genes (21):
- CD19 (CD19 molecule)
- PDLIM7 (PDZ and LIM domain 7)
- TGFB1 (transforming growth factor beta 1)
- CDKN2A (cyclin dependent kinase inhibitor 2A)
- PIK3CB (phosphatidylinositol-4,5-bisphosphate 3-kinase catalytic subunit beta)
- PIK3CA (phosphatidylinositol-4,5-bisphosphate 3-kinase catalytic subunit alpha)
- HLA-B (major histocompatibility complex, class I, B)
- KRT20 (keratin 20)
- MS4A1 (membrane spanning 4-domains A1)
- IL10 (interleukin 10)
- PIK3CG (phosphatidylinositol-4,5-bisphosphate 3-kinase catalytic subunit gamma)
- NCAM1 (neural cell adhesion molecule 1)
- ABO (ABO, alpha 1-3-N-acetylgalactosaminyltransferase and alpha 1-3-galactosyltransferase)
- CRP (C-reactive protein)
- TP53 (tumor protein p53)
- FCGR3B (Fc gamma receptor IIIb)
- PIK3CD (phosphatidylinositol-4,5-bisphosphate 3-kinase catalytic subunit delta)
- TNF (tumor necrosis factor)
- RTEL1 (regulator of telomere elongation helicase 1)
- XIAP (X-linked inhibitor of apoptosis)
- FCGR3A (Fc gamma receptor IIIa)

Set: Post-Transplant Lymphoproliferative Disorder
Link: https://www.disgenet.org/browser/0/1/0/C0432487
